iModulon: Salicylic Acid iModulon
Species: Escherichia coli K-12 MG1655
Database: iModulonDB, dataset modulome
Function: Salicylic acid efflux
Category: Redox Stress
Method: independent component analysis of an RNA expression compendium
Expression variance explained: 0.26%

Member genes:
- ompF (b0929): outer membrane porin F [Cell wall/membrane/envelope biogenesis]
- bhsA (b1112): DUF1471 domain-containing multiple stress resistance outer membrane protein BhsA [Cell wall/membrane/envelope biogenesis]
- marR (b1530): DNA-binding transcriptional repressor MarR [Transcription]
- marA (b1531): DNA-binding transcriptional dual regulator MarA [Transcription]
- marB (b1532): multiple antibiotic resistance protein [Function unknown]
- nemR (b1649): DNA-binding transcriptional repressor NemR [Transcription]
- inaA (b2237): putative lipopolysaccharide kinase InaA [Signal transduction mechanisms]
- ygaV (b2667): putative DNA-binding transcriptional regulator YgaV [Transcription]
- mprA (b2684): DNA-binding transcriptional repressor MprA [Transcription]
- yhcN (b3238): DUF1471 domain-containing stress-induced protein YhcN [Function unknown]
- aaeX (b3242): DUF1656 domain-containing protein AaeX [Function unknown]
- arsR (b3501): DNA-binding transcriptional repressor ArsR [Transcription]
